# serine C-palmitoyltransferase complex (GO:0017059)

Organism: Mus musculus
Source: miEAA, GO Annotations indirect mature

microRNAs (2):
mmu-miR-15a-5p, mmu-miR-451a
